Organism: Mus musculus
Source: Gene Ontology annotations
Aspect: biological process
Evidence codes: IEA electronic annotation; ISO sequence orthology

Genes annotated directly (1):
- Supt4b (SPT4B, DSIF elongation factor subunit): involved in, ISO

Genes annotated directly: involved in, IEA; ISO (6):
- Nelfa (negative elongation factor complex member A, Whsc2)
- Nelfb (negative elongation factor complex member B)
- Nelfcd (negative elongation factor complex member C/D, Th1l)
- Nelfe (negative elongation factor complex member E, Rdbp)
- Supt4a (SPT4A, DSIF elongation factor subunit)
- Supt5 (suppressor of Ty 5, DSIF elongation factor subunit)

Genes annotated directly: acts upstream of or within, ISO (4):
Cdk7, Cdk9, Parp1, Sirt6

GO term: transcription pausing by RNA polymerase II
A transcription halt following transcription initiation but prior to elongation, during which RNA polymerase II pauses approximately 20-60 nucleotides downstream of the transcriptional start site before proceeding into productive elongation. Transcription pausing starts following phosphorylation of the C-terminal domain (CTD) of RNA polymerase II subunit POLR2A at Ser-5 and stops following phosphorylation of POLR2A by the P-TEFb complex.
Identifier: GO:0160239
Synonyms: promoter proximal pausing by RNA polymerase II
Parent terms: is a RNA biosynthetic process; part of transcription by RNA polymerase II
